GO term: RNA polymerase II transcription initiation surveillance
Species: Drosophila melanogaster
Database: Gene Ontology annotations
Description: A process that promotes premature RNA polymerase II transcription termination of transcripts that are unfavorably configured for transcriptional elongation by releasing RNA polymerase II from bound DNA or promoting RNA polymerase II degradation.
Identifier: GO:0160240
Parent terms: is a nuclear RNA surveillance; part of transcription initiation at RNA polymerase II promoter
Aspect: biological process
Evidence codes: IBA biological aspect of ancestor; IDA direct assay; IEA electronic annotation

Genes annotated directly (16):
- omd (oocyte maintenance defects): involved in, IDA PMID:31530651; IDA PMID:32966759; IDA PMID:37995689
- IntS12 (Integrator 12): involved in, IDA PMID:31530651; IDA PMID:32966759; IDA PMID:37995689; IEA
- defl (deflated): involved in, IDA PMID:31530651; IDA PMID:32966759; IDA PMID:37995689; IBA
- mts (microtubule star): involved in, IDA PMID:32966759; IDA PMID:37995689
- asun (asunder): involved in, IDA PMID:31530651; IDA PMID:32966759; IDA PMID:37995689
- IntS1 (Integrator 1): involved in, IDA PMID:31530651; IDA PMID:32966759; IDA PMID:37995689; IBA
- Pp2A-29B (Protein phosphatase 2A at 29B): involved in, IDA PMID:32966759; IDA PMID:37995689
- IntS6 (Integrator 6): involved in, IDA PMID:31530651; IDA PMID:32966759; IDA PMID:37995689
- IntS11 (Integrator 11): involved in, IDA PMID:31530651; IDA PMID:32966759; IDA PMID:37995689
- IntS3 (Integrator 3): involved in, IDA PMID:31530651; IDA PMID:32966759; IDA PMID:37995689
- IntS2 (Integrator 2): involved in, IDA PMID:31530651; IDA PMID:32966759; IDA PMID:37995689; IBA
- IntS9 (Integrator 9): involved in, IDA PMID:31530651; IDA PMID:32966759; IDA PMID:37995689; IEA
- IntS10 (Integrator 10): involved in, IDA PMID:31530651; IDA PMID:32966759; IDA PMID:37995689
- IntS8 (Integrator 8): involved in, IDA PMID:31530651; IDA PMID:32966759; IDA PMID:37995689
- IntS14 (Integrator 14): involved in, IDA PMID:31530651; IDA PMID:32966759; IDA PMID:37995689
- IntS4 (Integrator 4): involved in, IDA PMID:31530651; IDA PMID:32966759; IDA PMID:37995689; IBA
